# Apigenin

Organism: Homo sapiens
Source: Harmonizome dataset CTD Gene-Chemical Interactions
Set type: chemical
Association: gene-chemical associations by manual literature curation
Measurement: association by literature curation

A trihydroxyflavone that is flavone substituted by hydroxy groups at positions 4', 5 and 7. (Chemical Entities of Biological Interest Ontology, CHEBI_18388)

Genes (100):
VCAM1, HSPA8, ATF6, GYPA, MAPK3, CYP1A2, CDK1, IL6, S1PR1, BCL2L1, CYP1B1, GLI1, ICAM1, SULT1A1, CKM, TP53I3, RPS6KB1, CASP9, S1PR2, UGT1A1, SHBG, RELA, ARNT, ESR2, HSPA5,
IL1B, CASP12, HMOX1, ERBB2, HSP90B1, MAPK9, HIF1A, NFKBIB, CDKN1A, UGT1A8, CYCS, A2M, BIRC3, S1PR3, UGT1A7, MAPK8, PRKAA1, CASP7, CCNB1, GCLM, PPARG, CASP3, SELE, JUN, IL4,
SOD1, NOS2, TP73, NFE2L2, BAX, MMP1, CD40, TP53, FOS, BCL2, AHR, POU5F1, SLC16A1, CFTR, B3GALT5, GCLC, ESR1, CYP3A4, MMP9, MAPK1, IFNG, UGT1A10, AIP, PKM, PARP1,
AKT1, CYP1A1, IKBKB, UGT2B15, CASP8, CYP2C9, AFP, APAF1, PGR, LTF, ABCC1, NFKB1, UGT1A9, LEP, CYP19A1, SPHK1, ERN1, TP63, NFKB2, BID, NR1I2, NFKBIA, CAT, DDIT3, TNF

Link: http://ctdbase.org/detail.go?type=chem&acc=D047310
